MP:0000077 abnormal interparietal bone morphology
Mus musculus, Enrichr library MGI Mammalian Phenotype 2017

Set type: genes associated with a phenotype

Genes (14):
Mn1, Mmp14, Runx2, Dlx5, Lmx1a, Sp3, Alkbh1, Dlx6, Pex2, Mbtd1, Nog, Lmx1b, Ptch1, Shh
